EBC-1
Homo sapiens, Enrichr library DepMap WG CRISPR Screens Sanger CellLines 2019

Set type: genes whose CRISPR knockout reduces the fitness of a cancer cell line
Resource: https://depmap.org/

Genes (250):
EHMT2, CXXC1, NELFA, CWF19L1, SOS1, USP7, PDSS1, TAGLN2, H3C8, RAB7A, QRSL1, IGLON5, MTRF1L, SMS, ZFX, ARHGEF5, CASTOR3P, MED23, SOX9, GLRX5, CDC25B, TTC4, NDUFA8, HGS, KRTAP19-7,
RNF4, AK4, CHORDC1, RBM10, LCE5A, DNAJC9, JAG1, TSLIG3B, ZRSR2, UROD, RAB10, DDX1, CENATAC, AHCY, VPS29, TTF1, CLASRP, IMPDH2, TRIM37, SYNCRIP, UBQLN4, FDX1, UBE2G2, MCMBP, GET3,
ACTR3, FOSL1, NOL11, MRPS28, AMD1, PTGDR, CWF19L2, COMMD3, COX20, WWTR1, OTUD5, GTF2H2, ARID2, NDUFAB1, STAMBP, VTI1B, GLRX, SMG7, VCX, ERI1, MYO5A, VPS37A, RHOXF2B, TIMM23, KRTAP5-3,
ATP5F1B, NSMCE4A, CYLD, SEC61B, CMC1, NAA25, VDAC3, TTF2, RSPH10B2, TSEN2, CHRFAM7A, TEAD1, SDHD, ACHE, ARL8B, NUTM2F, SLC7A5, MYH9, KRTAP10-9, KRT86, NDUFAF2, DNM1L, AKTIP, FTHL17, GEN1,
SCGB1C1, LSM10, HIRA, MEN1, SLC25A38, CRIPTO, MRGPRX3, FBLIM1, MYL12A, HS6ST1, OLA1, LGSN, KRTAP9-6, ARHGEF35, UBE2N, XRN1, PABPC1L2B, ATP5PB, PYURF, AP1G1, ACTR8, ZMAT2, CCDC22, ATG12, FANCI,
HUWE1, H3-5, ID1, COXFA4, PTAR1, XCL1, DHX33, VRK1, GOLGA8M, SRSF6, ZRANB2, DDX51, ACIN1, NOP2, TFDP1, DNMT1, IL9R, CHCHD3, RNF31, LIMS4, PTMS, ANXA8L1, KCNJ12, SRSF9, VPS16,
EXOC8, BRD7, TOMM20, E2F1, MED24, POT1, ASH2L, DROSHA, CDK6, CLEC18C, KDM2A, FANCD2, NDUFB7, SDHB, PFN1, GAPDH, DEFB114, TADA2B, VCX2, TPI1, KRTAP5-8, ANKIB1, TAF5, TRAIP, RBSN,
LGALS9C, CCAR1, FOXM1, ZMAT5, ISY1-RAB43, IDH3A, RRAGA, CKAP2L, EOLA2, SLC25A5, RWDD4, CHD4, WNK1, RTEL1, APBA2, FAM25A, JUN, PELO, TIPARP, PPP1R14B, DPPA3, KRTAP12-4, FDXR, MAP3K7, BAK1,
POTED, CFLAR, GFPT1, MBLAC1, ARPC3, UQCRQ, CTAG1B, HSCB, PIGC, KRTAP4-8, DEFB103B, TRAF2, IFNA13, SLTM, ADH5, KIF20A, ATG9A, RTCB, YWHAZ, CDIN1, TLK2, ATL2, COG3, PIK3R4, PRB4,
DSTN, NBAS, SLC39A10, RB1CC1, SDHAF1, NDUFA3, VEZF1, PPIE, EIF4G2, RPL26L1, FECH, NDUFB10, MT1HL1, SYT15, INO80B, DHPS, CCNC, SNAP23, SMAD6, E2F3, GAB1, SCAP, MCTS1, EXOC5, UBE2S
